GO term: monoatomic cation transmembrane transport
Species: Caenorhabditis elegans
Database: Gene Ontology annotations
Description: The process in which a monoatomic cation is transported across a membrane. Monatomic cations (also called simple cations) are positively charged ions consisting of exactly one atom.
Identifier: GO:0098655
Parent terms: is a monoatomic cation transport; is a monoatomic ion transmembrane transport
Child terms with annotated genes: iron ion transmembrane transport (7); copper ion transmembrane transport (9); sodium ion transmembrane transport (83); cadmium ion transmembrane transport (1); calcium ion transmembrane transport (52); manganese ion transmembrane transport (5); zinc ion transmembrane transport (17); potassium ion transmembrane transport (99); proton transmembrane transport (77); magnesium ion transmembrane transport (3)
Aspect: biological process
Further genes annotated only to more specific terms: 312
Evidence codes: IBA biological aspect of ancestor; IDA direct assay; IEA electronic annotation; ISS sequence or structural similarity

Genes annotated directly (3):
- pezo-1 (Piezo-type mechanosensitive ion channel component 1): involved in, ISS
- tax-2 (Cyclic nucleotide-binding domain-containing protein): involved in, IDA PMID:10064800; IBA
- tax-4 (Cyclic nucleotide-gated channel): involved in, IDA PMID:10064800; IBA

Genes annotated directly: involved in, IBA (12):
- ced-11 (Protein ced-11)
- che-6 (Cyclic nucleotide-binding domain-containing protein)
- cng-1 (Cyclic nucleotide-binding domain-containing protein)
- cng-2 (Cyclic nucleotide-binding domain-containing protein)
- cng-3 (Cyclic nucleotide-binding domain-containing protein)
- F13B12.3 (Ion transport domain-containing protein)
- gon-2 (LSDAT_euk domain-containing protein;Transient receptor potential channel)
- gtl-1 (TRPM SLOG domain-containing protein)
- gtl-2 (LSDAT_euk domain-containing protein)
- trpl-2 (Ion_trans domain-containing protein)
- trpl-3 (Ion transport domain-containing protein)
- trpl-4 (Ion transport domain-containing protein)

Genes annotated directly: involved in, IEA (16):
- K07G5.5 (Cation efflux protein cytoplasmic domain-containing protein)
- ZK1053.6 (SLC41A/MgtE integral membrane domain-containing protein)
- PDB1.1 (Cation efflux protein cytoplasmic domain-containing protein)
- ZK185.5 (Cation efflux protein cytoplasmic domain-containing protein)
- F56C9.3 (Cation efflux protein cytoplasmic domain-containing protein)
- R02F11.3 (Cation efflux protein cytoplasmic domain-containing protein)
- slc-30A9 (Proton-coupled zinc antiporter SLC30A9, mitochondrial)
- ZK185.2 (SLC41A/MgtE integral membrane domain-containing protein)
- F17C8.6 (Rx_N domain-containing protein)
- F41C6.7 (ZT_dimer domain-containing protein)
- catp-7 (Cation-transporting ATPase)
- unc-63 (Acetylcholine receptor subunit alpha-type unc-63)
- catp-6 (Cation-transporting ATPase 13A3;Cation-transporting P-type ATPase N-terminal domain-containing protein;putative cation-transporting ATPase catp-6)
- catp-5 (Cation-transporting ATPase;Cation-transporting ATPase catp-5)
- nca-2 (Ion transport domain-containing protein)
- K07H8.2 (SLC41A/MgtE integral membrane domain-containing protein)
